Phenotype: decreased microglial cell number
Species: Mus musculus
Database: Mouse Genome Informatics, Mammalian Phenotype annotations of single-gene genotypes
Description: reduced number of the small, migratory, phagocytic, interstitial cells derived from myeloid progenitor cells and found in the parenchyma of the central nervous system
Identifier: MP:0011982
Parent terms: is a abnormal microglial cell morphology

Genes whose perturbation gives this phenotype (1):
- Tnfrsf1a (tumor necrosis factor receptor superfamily, member 1a): Tnfrsf1a<tm1Imx>/Tnfrsf1a<tm1Imx> PMID:16988041
